Organism: Rattus norvegicus
Source: Gene Ontology annotations
Aspect: biological process
Evidence codes: IEA electronic annotation; ISO sequence orthology

Genes annotated directly (1):
- Isl1 (ISL LIM homeobox 1): involved in, IEA; ISO

Genes annotated directly: acts upstream of or within, ISO (4):
Tbce Pmp22 Nefh Slc25a46

GO term: peripheral nervous system neuron axonogenesis
Generation of a long process from a neuron whose cell body resides in the peripheral nervous system. The axon carries action potential from the cell body towards target cells.
Identifier: GO:0048936
Parent terms: is a axonogenesis; part of peripheral nervous system neuron development
